Gene set: IMMUNE SYSTEM DISEASE
Species: Homo sapiens
Database: Enrichr library Jensen DISEASES Experimental 2025
Set type: genes associated with a disease
Resource: http://diseases.jensenlab.org/

Genes (2454):
ACSL1 SPEM3 MLC1 RBM17 ADGRV1 PTPRK DEAF1 TIGD7 GABBR1 KLF3 MECP2 NKX2-3 PALM MEX3D KLHDC7B MANBA EBF1 NOS3 ANAPC1 COX17 PYM1 SCT KCTD17 DGKD STAT5A
LCE1D SPRED2 ATP8B2 HLA-DQA2 MRPS18B SDF2L1 SPPL3 C6orf136 THADA RRAS UBAP2L APOBEC4 JAZF1 SERPINA9 UQCC1 SEC16A WDR18 LITAF CCDC69 CUX2 TMCO4 IP6K1 CCR4 RICTOR PRDX6
RPP21 NAB2 UBASH3A RTEL1 MIIP ARID3C IL17REL ARRDC5 CD27 HIBCH NFKBIL1 ANKRD65 ARHGEF28 ARSI BTNL2 ELAC1 AXIN1 MIP BAG6 S1PR5 MBD3 HUS1B SNTG2 DLG1 HNRNPAB
CLIC6 PROX1 KYNU PLA1A ESYT3 ZNF362 TNFSF11 SEMA6D LMF2 ETS1 SURF2 FIGLA NCF1 GAGE12D BAZ2B NCBP1 AOPEP SP110 FEM1A ACTR3B PLAU BCAT2 UBE2L6 LCE3A FLNC
HELZ2 ATP6V0E1 ADO STARD3 RENBP FADS1 TNFAIP8 TMBIM1 MRAS MCCD1 POGLUT1 PPP6R2 IDUA COMMD1 DEDD2 PAFAH1B3 FBXO48 TNRC18 NFKB2 NFKB1 IL21 ACTR1A DDX39B SPHK2 ORAI3
SEC63 FXYD5 PLEKHM1 PHLDB1 RFX1 KMT2A GGT6 ALG12 TRAT1 AMIGO3 CPLX3 FXYD1 TESC REV1 PRKCH HDLBP KDSR ERG28 HLA-DQB2 OCA2 AGER AUTS2 NELFE H4C4 SF3B1
MST1 FLOT1 MANEAL PTPN2 ISLR APOA2 HERC2 TOPORS RBM48 ZFP36L1 NEU1 TMUB1 ULBP3 TLR1 GRB7 SERPINA6 CCR2 HSP90AB1 TNF CARD9 GPBAR1 SDK1 PRSS54 SCAMP2 TCF7L2
CBLN1 F12 GAGE12C EXD1 DNAJC28 DBN1 USP50 TMC3 FRMD1 TNFRSF4 FAM3D SLC11A1 PACSIN1 HTD2 TMEM114 TRAPPC3L ACOXL PANK4 ATG4B EIF4A3 PDE4C CHRNA9 NEGR1 DYRK1B DAW1
RUNX1 CD86 HSD17B8 NDUFB6 SPATA2L AIM2 HOXA10 KYAT1 SIRT3 NXPE3 PGAP6 S1PR2 FAM167A ZDHHC12 TNFSF15 CDK2AP1 BOK CAVIN1 SLC26A6 ULK3 TRIM40 MBD1 IL2RB CSF3 FKBP5
SUFU SLC6A18 ACTA2 POU2AF1 PLEK ZNF587B CNTF BLOC1S2 ZNF300 HSPA1B HLA-DQA1 TULP1 METTL22 LY6G6C SEPHS2 CISD1 KIR2DL1 PANX1 TP63 AAGAB RAB5B SPEM2 IL11RA SLC6A7 KRT24
ATP6V1B1 IRF7 PHETA1 TMEM39A FAM162A PLEKHA8 GLS ZNF586 VKORC1 OTULIN LY6G5B STX4 RIN3 IL12A SMTNL2 ITGAL FAM193A SFMBT1 KIF3A ITLN1 ERGIC1 FBXW2 SSR1 PRKD2 CTSW
PROCR STAG1 SPSB1 FAM149A PGPEP1 SCN1B DCTPP1 P3H2 RAB4B KCNC3 PDE2A SAPCD1 SNX13 TACC2 YRDC PLXNA2 TTPAL ACE EIF4H FOXE1 ATP13A5 CCR1 FCRL3 SF3A1 TLR10
RMI2 CLIP1 HEMGN TDRD10 TM7SF3 NKD1 GRM5 DXO TICAM1 VAMP1 ID4 JUND SNAPC4 MPST HLA-G TMEM95 FERMT3 STRN4 SLC4A10 ELP5 CSNK2A2 PER3 MC1R SNX20 SERINC3
PRKCB CAPN11 NFKBIE GLYAT PRR7 PLEKHH3 ZNF440 VEGFB UBAC2 RASIP1 MOV10L1 KCNH6 MED11 CLEC2D PECR SLC18A3 LCE2C SMARCC2 PHF24 SLC9A4 UQCRC1 HRAS SLC9A3 ADAMTS10 C1orf54
GINS3 TM2D1 CCNY GART DNAJC4 MAPK13 NDST2 CEP131 ATP9A AQP5 TRIM14 SEC62 TRIM39 RAB5C CREM MAX ZNF365 CD247 CAMSAP2 CHAT RAET1L ABCF1 AGTRAP PNKD KLF5
IL36R PSMB10 TRAF3 KRTAP2-3 RAB3A EFEMP2 STAB2 AHCYL1 SMIM20 HCFC1 SUCO NOS2 NEUROD6 ERRFI1 SYN2 TTYH3 MYB EDARADD TCF7 TNXB KCNE1 LRP3 BLK LPXN ZNF823
PIAS4 TMEM59 TAC3 KPNB1 POLD1 BPTF TAGAP PFDN2 CYP21A2 LCE1C NLRP7 ABHD6 PLCL1 PHF20L1 CFAP20 SMARCE1 KAT2A GNG8 COQ10A GUCY1A1 LIME1 RAB3IL1 RFT1 HRK MIEN1
NXPE2 DPEP2NB RALY RTTN AKAP11 EEPD1 PPT2 CASTOR1 ZSWIM8 OR5V1 CD80 ABI1 STAT3 DDAH2 FADS3 SCRN1 SPIB KIF25 GTF3C1 PSMD5 TMEM151B CDK12 BRAT1 CD6 COQ10B
PRMT2IP MED21 OR5B21 SCAF1 PLCG2 PEX1 RPA1 CD83 CXCR2 EIF5A NAPSA LCE6A ACSF3 NOX4 OLFML3 BCL2L12 GTPBP3 PRG3 LEMD1 GRAMD1A LBHD2 TEF RPGRIP1L KCTD20 PRR5L
PBX2 E2F2 OCEL1 PLIN3 JOSD2 MED30 N4BP2 FARP2 FBXW8 TRPM2 PLD4 PRRT1 STX18 SETD1A MRPL10 RHOH LGALS8 CCHCR1 ODF1 KIF21B DDX6 NOSIP CYB561 ANP32B ZNF680
AKTIP BUB1 CLIC4 ZNF688 TNNT3 IL10 IL3 BAZ1A RIPOR3 HLA-DMA MAP3K14 PDCD1LG2 IL20 NDRG1 APOM TTC33 KRTAP3-3 UBE2Q1 ACOX2 PPCDC WBP4 ICAM3 IRF1 SBF1 ZC3H12C
FASTK SCHIP1 AHNAK2 ANKRD26 GSK3A BMF KRT23 PRM1 IFITM1 CSF2 TCHHL1 TREH PRSS8 EMSY MYOD1 SNX32 PTBP1 AFF1 NPPA CCDC136 SERPINF1 TRIM26 IFNLR1 VPS37C GNA12
SMAD7 SULT2B1 NR2F6 LRRC56 CDC14C HLA-DRB1 DAPK3 AGPAT1 FKBPL CALHM4 TMEM187 UBE2E3 BBS12 RMND5B IGSF11 ASIC3 RANBP6 HADH ZFP91 ABCA7 STK25 ZW10 PTPN22 HEATR1 ELANE
NDUFAF8 P4HA2 LMTK1 EXOSC9 CCDC88B TMPRSS5 PADI6 PGA3 SCAMP5 NCOA5 QPCT RING1 TNFRSF6B TTLL8 RAMP2 ACTL9 TNFAIP3 BCL9L DNMT3A DPEP3 H3C1 ASCC3 ZNF774 IL31 OPN1LW
NCF4 CCL21 RPP14 CEP76 FEN1 TNP2 B4GALT4 SAMD5 OTUD3 DDA1 ATAD3C TVP23A HLA-DOA NT5DC4 KPNA4 ABHD16B ACO1 CUL2 TMC1 GAGE12H ZGPAT RBPJ B3GALT6 RNASEH2C LCE3B
PA2G4 DNMT3L OR2Z1 RYBP ENTR1 VANGL2 CFAP161 CLEC16A CCR5 POU5F1 TDRKH MGME1 IFI16 IL1R1 XPA NXPE1 NOD2 KAT8 ATF3 ATP13A2 LRRC34 ARHGAP31 DUSP28 ARL14 ZNF652
FKRP NSL1 ATP10B SOCS1 ZBTB38 N4BP3 CD5 ITPR1 RASGRP1 HEPHL1 PGRMC1 MCM5 INSRR SLC39A7 MUS81 SCRN2 FLG2 EXOC3L4 B4GALNT4 SLC26A3 TIMMDC1 PLGRKT C1QTNF2 ARPC2 IL21R
TSLP IL12B XCL1 SLC9A8 FBXO45 SLC35B2 ONECUT3 MPV17L2 CALM3 CDC37 TM9SF2 MVB12A IL33 CDK18 MYO1A OR10A6 RACGAP1 RCAN1 NPPB LRRC43 HLA-A SERPINA12 TEX48 ARHGAP4 LEMD2
FTO OSMR SPHKAP ISLR2 LY6G5C CTSD PAGE1 OBP2B CTLA4 ARID5B LSM2 P2RX3 LPP FGF23 HOXA13 TMEM9 ZDHHC4 TCHH DPEP2 CDK5 RIPK1 ZNF551 TRAM2 CCNL2 GPR160
HLA-DPA1 NPIPB13 ARSJ TYR CLEC3A CDH22 ATG16L1 SLC44A4 GATA4 C1QTNF9 ABCB9 TMPRSS6 MRPS31 PPP2R3C CAST ITGB8 STIMATE HOXA6 DCTN4 TMPRSS3 SLC2A4 CNRIP1 TRMT112 CD302 REL
PNPLA1 PRDM16 KIAA2013 ARL6IP5 LRRC3C GJA10 SP140L H2BC4 NQO2 PRCC CFAP53 KALRN HLA-B IL2RA IL1A EGR2 UPK1B ICAM1 PDE7B MUCL1 JAK2 PCBD2 SON TMEM102 ERAP2
SLC15A2 JRKL CLNK HMOX1 AP5B1 WDFY4 FERD3L ZMIZ1 OR1F1 TRAFD1 C1orf122 WDR53 IFNAR1 JDP2 MYOM3 CD244 AQP12A C18orf54 GPX3 LIMK1 GTF2IRD1 FLI1 COMMD9 MRPL23 NFATC3
VPS9D1 EFHC1 AHI1 CCR7 RFTN2 PDLIM4 PFKFB3 CFAP36 MIOX IL27 ZC3H7A IFITM3 CD274 TNFRSF1A PADI2 PYCARD SLC22A4 OVOL2 IL37 NLRP10 PXDN CASP3 CFD CORO1A FCRL1
SLX1A OR5B17 PCSK1 ARHGAP27 SLC39A5 SYNE3 RAG1 TNNC1 BOLL SLC43A3 ATG5 TRPT1 TFR2 CLDN7 MED16 NUPR1 ERLIN1 KCNH2 SLC29A4 BCL2 TNFSF8 CD44 THEM5 GNL1 SLC29A3
ZNF853 SFRP2 ITPKC PDGFB LAYN GAGE12F IGF2BP2 IFIH1 ARHGAP15 MAP2K2 SERPINB9 CARM1 YIPF2 RGS21 NME4 GOLGA8F ENSA H2BC7 GPR137 EAF2 LMNTD2 C2 TRAK2 TMEM278 BCL2L15
FUS CAPSL C1orf167 CNTNAP1 PRRG2 TBX21 MRPL9 ELMO1 RCL1 TRAPPC10 INSL6 TMEM89 CFLAR IER3 IL6 GPR31 ZBTB46 GPR65 AQP12B LCE3D ACTR2 RPTN QTRT1 SRP14 PPP3CA
KRT20 BABAM1 PDE4A IP6K2 STAMBPL1 RGS14 GTF2H4 SLC43A1 SSBP3 ASCL2 NRAP RAVER2 TUBB CDKAL1 LCE1F APH1A OR9A4 ANKH RPL26L1 SKP1 IQCE MYL6B ALDH2 TRIM8 IRF8
ZNF491 SLC68A1 A3GALT2 GHDC FCAR KCNJ11 PPP1R17 PAK2 PAN2 MLX RNASET2 LRRC18 ALOX15 TOMM40L PTRH2 CCR10 CD69 LIF ZBTB40 TMEM132A CATSPER3 BUB1B COQ8B IL22RA1 PSMB9
FCGR3A TXK INTS12 OR9Q2 GPS2 LRP1 CARD11 PRMT1 ETV7 DGKA DCHS2 HSD3B7 ERAP1 PDCD1 UCN2 ANKRD46 SLC60A1 IL5 FGF21 CFAP97D2 NUCB2 VWA1 IRF4 MYC RORA
CYB5R5 GSAP LCE5A STRA6 SH3BP2 UQCR11 GSDMB HSD17B4 NAA25 ZNF75A LRIG2 ZNF217 PPIL2 RPS26 MPI FIBP TNFRSF11A MPHOSPH9 S100A11 SMCO1 BCL2L11 C10orf53 ZCCHC24 PTGIR MFN2
CHD7 TEAD3 ZNF441 IL33R SUOX MRPL20 BBS7 MTTP EGFL8 DNM2 PSMB7 C12orf42 COG6 MRPL24 CAPN10 SMG7 COMMD10 INSL4 TPPP GRIFIN C4A IKZF3 PLA2G2E RPL11 CTRL
GALT NDUFAF1 CAMK2D TBC1D10A IL1B PPP4C XIRP1 TRIM15 NFKBIZ FCRL4 GRB14 TNFRSF14 CYP2A6 SEC24C NCKIPSD KRTAP1-4 POU2F2 ADPRH SURF6 CRNN CCDC194 ELF1 RPS11 GMPPB CEP19
IL26 SYNE2 CHP1 KLRC3 PITX1 EIF2S3B NEK6 C2CD4D CHST12 CCDC71L PGAP3 KIF11 CTSA ITGA4 IKZF4 FGFRL1 PCIF1 SLC6A15 BOLA2B HLA-DRA RPL10A ZFP90 RSBN1 ZBTB10 RDX
DRD4 IL1RAPL1 BNIP5 DLK1 INPP5D LTK TMEM50B COL15A1 TOMM7 TPO CNN2 PBRM1 HHEX CCDC157 FBL H2BC3 HSPB9 RLN2 RAVER1 SERPINB6 AKR1E2 PHC3 VAX2 EMC10 RPAP1
ZSWIM3 PRSS36 FRAS1 PEX13 PWP2 TRMT10A PIK3R5 HFE RPL18 SYT8 RNF145 NCOA1 OIP5 NFATC1 WEE2 PSMD13 RLN1 MRPL51 ADAMTS4 OVOL1 ABCC8 BCAS1 AP4B1 RAMP3 TRPS1
PYHIN1 EFCAB13 RAB24 RPP25L CCDC187 ZNF276 PADI1 CACNA1I ADM2 SF3A3 GPR37 DENND1B LFNG CHMP1A SLC44A2 OR10C1 DDR1 BRD2 CC2D1A CLASP1 USP8 AQP10 IL7R DHX58 HOXA7
KCTD6 KRTAP1-1 WIPF3 C11orf21 PPIP5K2 TGFBR1 CEP170B IL6R SLC35A5 CPVL PSORS1C1 EXOC2 TZMP1 PRPF8 NUSAP1 STAT2 TBC1D10B ACAP3 PIBF1 SIGIRR THRA PLEKHS1 CCR3 ZBTB7A DNMT1
HSPD1 SCNN1D LSAMP EZH1 PRAG1 NEUROD2 B4GALT3 POPDC2 OR12D2 FRMD4B PAPOLG PABPN1L OPN1SW OR1S2 OTULINL CD2BP2 RTN4RL2 NRROS GALC FCER1G TSHR TMEM232 SLC39A11 MRPS28 SFTA2
RSPH1 MXRA8 FBXL19 RGS13 GTF2IRD2 MLXIP NDFIP1 ADM5 C19orf38 DHX16 PGA4 ESR2 LCE4A SKA1 ACO2 CYP24A1 ENDOG NDUFB3 STAT6 BATF MICB CSF1 TRAF3IP2 ATP13A4 SCN7A
ADAD1 ZNF764 RUNX3 IQCB1 SDHC MBD2 CEP57 RERE PRRC2A ANKRD33B MMP24OS LTB MYBPC2 TAS1R3 TFF2 TMEM175 DONSON FLVCR2 NLRP6 PRPF3 ACTN1 DOK6 DHX33 CD81 KRT39
WDR81 ACTL6B BTBD16 ADGRD1 POP7 PRSS51 TEC HLA-DMB TUBB3 RABEP1 KRI1 ANKMY1 CCN4 CATIP MLN KIAA1210 DPCD JAK1 TMEM259 NEMP1 DUSP22 MYBBP1A RSL1D1 NUMBL PLTP
ZNF280D GRID2IP SERPINF2 LST1 MGAM CA14 NCF2 FAM187B LAT2 PITPNM2 H4C1 IGF2 LRRIQ4 KLRK1 RNF213 RNF182 ELN TMEM80 PRR19 RETREG3 STARD10 PLB1 RCN3 SIK2 TST
PTPN11 TUBG1 C12orf71 KRTAP1-3 SLC4A2 TMEM109 GLB1 CALU B3GNT2 OSBPL7 CXCR4 POU2F1 NEURL2 OTOG LEUTX CLTC MISP HBS1L INAVA TTLL5 ZNF768 RAB2A ZNF211 DVL1 ICOS
ABCB8 STAT1 DRD2 POLR1C B3GNT4 CEP128 MOSPD3 MLEC COL23A1 ZNF335 PELP1 RCOR1 ANKLE1 PLVAP LSP1 SERBP1 FAM114A1 GRIK2 PRR3 ITGAM SH2B3 AGAP3 CCL20 TRIM71 CCDC171
PLPPR3 CD84 UQCC2 PLEKHA1 BRAP TSBP1 CRCT1 SNAI1 BABAM2 VWA7 TUB TMEM169 UHRF1 CA11 GDPD3 IRGM ZNF385C SEH1L LRRC32 PAMR1 FAM107A TAPBPL NXPE4 YPEL5 NTRK1
ZGLP1 XIRP2 CD28 ZNF48 CD200R1L PSMC3IP GPR25 ACSL6 CALHM5 TBC1D13 GUCA1C PUSL1 DECR2 MGAT5 PSMG2 RNF39 OR2H2 ERBB3 NCR3LG1 NLGN2 RASSF7 CREB3L3 LIX1 TOM1 TIMM29
TLR6 UNC5B FUT2 TRPM7 PRKCQ APLF SPOUT1 CCDC82 KRT222 KCNJ2 CH25H DRC5 DNLZ FYN CASP10 C1orf141 EPO RELCH PMPCA IRF2 SLC9A2 RNF212 SET ARPC5 DUS2
ANXA6 LMOD3 POMC KRTAP2-2 C5 CRTC3 DAGLA EOMES ANP32E SCNN1A MYRF TSKS EYA2 C4orf36 RORC SEPTIN2 DLD MRPL4 PFN3 HSPA1A BAD RTP3 DGKQ EPS8L2 PHF19
ANO6 GLI3 MAGEC2 ELK4 STMN3 STX1B MUC21 KIF16B KLRC1 GCA IZUMO1 CBFA2T3 PFDN4 IP6K3 CSTA KRT12 C4orf17 AUH YPEL3 LRRC4B TNFSF18 ATAT1 TENT4B FGFR1OP2 RTF1
C17orf113 TCEANC2 UBLCP1 TAB1 CHN2 CBLB SMIM3 PPP1R14B PSD D2HGDH ZSWIM1 TCF19 SLC2A4RG LHX2 SMAD3 POT1 SPATA25 COX5A TNFSF4 HOXA11 OR2C1 IL23R ICAM5 THEMIS SMYD4
TLR3 SPATA13 CX3CR1 LTBP4 ADD1 GSDMA AFF3 MMEL1 KCP CDK2 MED22 ZFYVE16 CCL19 TCF4 ASCL5 APEH CRYZL1 R3HDM4 CFL1 HORMAD2 OPRM1 EIF3F MARCHF7 LCAT CD58
CASP8 MSX1 STARD6 NEU2 XCL2 TMEM145 SDHB IFITM2 ZBTB12 LIPA SLC10A6 LRRC46 TMED1 CDK5RAP2 DYRK3 NAA10 SNN DCLRE1B FXYD7 NUDT22 IL23A VAT1L FAIM2 OAS1 CIITA
CCR8 RREB1 CS SLC6A19 VARS1 ARID3A PDGFD KPNA7 PAQR8 PDE1C IKZF1 GAA CNTNAP2 HIPK1 H1-6 OR10Q1 DCTN3 PRDM1 CASP7 CREG1 KPRP TRMO PVALEF CTSG RPRD2
PODNL1 OR10W1 ACADS SSTR3 MPIG6B HRNR GMEB2 SLC45A1 MUC22 ITLN2 KRTAP3-2 FXYD3 LPA PLAAT1 LNPEP EXOC6 FLNB POFUT4 TMEM163 TAP1 FKBP14 OGFOD2 CCDC80 TMEM25 CAMK2G
PNMT CEP72 KISS1R KCNH7 GDF15 CUEDC2 RPS6KA4 UGT3A2 NR1H2 GOLPH3L SHANK2 TG NCR1 UPK2 ZER1 STRADB RIMBP3C IGSF3 TNIP2 ANKRD55 TOB2 OSM SURF1 RANGAP1 ERCC6
PUS10 LCE3C CPT1C ITPKA MUCL3 PCOLCE PARK7 RCC2 CTSK CCRL2 CHCHD1 RAN MAGEC3 PLG PKD2L1 DBP GBF1 PDE8B BATF3 INS-IGF2 TSLIG3B RSPH3 TMEM258 GRHL3 MANF
CCDC116 PDGFRB PDE10A PTPRC REV3L ISG20L2 ZAN MRPL34 C6orf47 SLC37A1 KIR3DL2 GAGE12E EFEMP1 PRXL2B DDX28 MYNN TAS2R38 UBE2J2 HCRT SLC25A46 AIRE TNFRSF9 LY6G6D WHR1 NFKBIA
CDC42BPB FOXO1 ACAD10 ZNF668 GALNT17 NISCH APOF ACTRT3 AQP6 LCE3E GRAMD1B ACSM1 ABHD8 PIK3R6 ZC3H10 SLC38A10 BRWD1 B3GALT1 MAGEC1 CDH23 ING5 ZSCAN4 SLC26A8 CHUK TRA2B
MEGF11 NRM TTC27 FKBP2 IQUB TRPC3 SMAD4 BNC2 LCE1A HES5 KATNA1 TTC36 SLAMF6 KCNJ1 TPD52 LCE1E INPP1 RNF215 SLC22A5 TRIB2 MAPK8IP2 TSHZ2 CDKN2D SP8 PHC2
GLRX5 TNPO3 CRTAP TLCD2 NIT1 PRTN3 FNTB FADS2 MRPL28 PLEKHG6 STAT5B CLCN6 TMEM191C SERPINA11 CRELD2 CWF19L1 IDE TESPA1 RNFT1 LRRC2 SLC39A8 KRTAP1-5 GAGE1 INS MOG
FLACC1 KCNH4 LY9 CCDC146 ZSWIM4 SERPINA10 PRIMPOL C1QTNF6 SLC34A1 HOXA5 PLSCR3 SLC60A2 UFC1 NR1I3 IL2 FAP CDX2 HNF4A H3C4 CSNK2B SDF4 CFB SCYGR7 ABCB5 WDR88
LDLRAD3 CAMK4 BTRC MNS1 NABP2 PIGX MDC1 IL18R1 HSPA1L NUP88 GINM1 ERBB2 PRG2 STARD4 CCL27 POLI STAT4 BACH2 CXXC1 RPS19BP1 TNIP1 CCND2 ANO8 ICOSLG PPP1R18
RBFOX1 AMZ1 TTC34 ZNF776 SGSH BCKDK RNFT2 RIC8A ZNF771 PKIG IQGAP1 BHLHE40 FHL3 CD207 SPRY4 PRKD3 SLU7 USP21 ITSN2 ADH7 L1CAM GOT1 CXCR5 H2AC6 MACROD1
PGGHG GMCL2 TMEM256 MTMR3 KCNK4 LGMN STX2 H2AC4 ATG9B CYLD KRTAP3-1 EZR CD226 KLF10 KLRB1 ZNF200 GAGE12G FAM133B USHBP1 IFT46 DENND11 YBX2 SNX5 FUT1 LCOR
FBXL18 CPTP TSPAN32 SULT1A2 H1-4 GPR35 RAD54L2 PCLO SEPTIN1 SCYGR6 ZPBP2 CD9 DCAF7 MREG CCDC85B EEF2 SLC1A5 SLC15A3 UTP11 SLAIN2 ARFRP1 PHF23 NFIA DEDD PRSS53
DRC4 FNDC1 TRIM72 PPIF PTPN1 IL4 RASA2 TAX1BP1 AVPR2 CDC16 RBM15B TNC FASLG RPL7A MFSD6 NPEPPS SPEF2 SYNGR1 IL15RA PLCL2 C1orf53 CSK DCAF1 MOB4 PLCB3
C1QTNF12 AHR ATXN2 SASH1 LINGO4 SLC30A8 ERI2 H1-2 COBLL1 MED24 H2BC6 FAM219B ARMS2 LYRM9 CNPY2 TNK1 STXBP6 PNPT1 ILRUN SIM1 EIF2AK4 TEPSIN GZMH PPP1R10 ADD2
ZNF671 TAP2 UPF3A SACK1E ARL6IP4 TYRO3 EIF6 BTG4 SMTNL1 RIIAD1 SERGEF H4C3 YPEL1 MAML2 PHLPP1 GRHL2 STEAP1B AARS2 TIGAR PKN3 ORC2 ID3 MAPKAPK5 PLA2G2A HLA-DRB5
NTN1 ARAP1 GAK PXT1 MYL6 RILP FOXP1 RAB11FIP3 NCAPD2 KIR3DL1 HECTD4 VARS2 SLC12A4 H6PD MYO1B ATP9B CEP70 ANXA3 TFF1 EMC8 RXRB MEX3C UBASH3B UTS2 TBKBP1
ZNF552 CTSS BCL7C PPP1R1B IL12RB2 ZPBP PRR12 INTS13 CFAP410 CDH1 COL7A1 HSPA6 TH TIMM10 HDGF BANF2 ITSN1 PFKL AP1M2 QRFPR SLC29A1 NHP2 CSF2RB ILF3 FLT3
ULBP1 DBNDD1 PPP1R11 PRM2 LTF NSMCE1 REXO5 NFATC2 XCR1 CD2 SPATA33 LMAN2 NSD1 CELF2 CKAP2L BCL6 ESRRA LAMB1 SPEM1 ZC3H12D RAPH1 ZNF154 IQCN RNF5 FBH1
AQP2 CADM3 RGS1 PKP3 MTHFR CENPU OR1S1 NANS SYCE3 H2AC7 CIC DSE HORMAD1 GIGYF1 PPP4R4 CATSPERZ PADI4 PHRF1 NDUFS2 REXO2 FBXL15 RAC2 CDH3 RPL3 CYTH1
DIABLO OAZ3 ZNF107 TRIM10 GABARAP MAMSTR LCE2A ZNF747 CLEC4F UBE2E2 ZNF646 CYTH4 INPP5B RPH3A CELSR3 UBE2D1 NSMCE4A TPD52L2 NEU4 LBH TNFRSF1B FOSL2 PPP2CA CARD14 SEMA3G
CCR6 ANKRD52 CCNI2 FAM177A1 SERPINA1 MTF1 PHF5A FCGRT RNF123 SLC7A10 PLCH2 GATA3 SPTAN1 EGLN2 PGA5 OR2H1 SCD PSMG1 PIM3 GZMB AIF1 KIF1A SLA ZNF438 MIA
SEPTIN8 SP140 RPL6 FAS BAK1 COL11A2 GPR174 PRDM7 SLC26A11 ARL3 RAD51B ARHGEF38 SURF4 FLG OAS2 NANOS3 MEGF9 PSORS1C2 DPP4 LCE2B MMP9 NT5DC2 CD40 PXK VMP1
TYMP MSRA CHAMP1 RETNLB MMP24 KLRC4 CTIF CMIP IQCH CDK10 MAS1L ASPDH TANC2 RUFY4 H4C2 CBLL1 URAD MRPS21 ARHGEF16 ARSA TFCP2L1 RARB PEAR1 CPT1B IPCEF1
PHYKPL CLIC1 LSM4 ATG3 KIR2DL4 RTKN2 FCGR2A NPIPB8 ZBTB39 EIF3C MAPKAPK2 IFNGR2 TEX9 CIART SFTPD XRCC5 SGF29 AGK IL10RB LTBR CCNA2 PADI3 ITPR3 CDCP2 CLEC5A
PRM3 AFDN AAMP KRT40 SIGMAR1 LEF1 SLC12A5 FAM151B ADCY7 CXCR1 ALDOA NLRP2 CHKB DEF8 CDHR5 ARCN1 NR5A2 PSMA6 CACNA1S CLBA1 POLL SH2D2A NIPBL BAIAP2 TNFRSF8
TCF25 UNC119B SULT1A1 SLC35D1 LCE1B ATAD3B TRAF6 LYSMD3 BSN HLA-DPB1 GPANK1 ATF6B NEUROD4 BST2 FBXO24 MAPK14 SRP54 GPSM1 DAP TRAF1 IPMK PPIL4 CLPTM1L MRPL37 RPS6KA2
NTN5 RHOU HOXA1 NOTCH4 WDR36 TEX261 EVX1 DTYMK HLA-C CDX1 SULT1A3 KAT5 SPACA4 RAD50 CTDNEP1 CYP1A1 IL13 FCRL2 STAB1 SBNO1 ITPRID1 FANCA YDJC TRIM31 TBX6
ATP6V1F TYK2 CEBPA PPP4R3B PCP4L1 LCE2D CHP2 ZFP57 SLC25A28 MYMX PRDX5 GNPDA1 EDIL3 C6orf15 ATP6V1G2 INPP5E LMAN1L TNFAIP2 IL1R2 NCR3 VAV3 IL18RAP DCAF15 ICAM4 HMGXB4
RAB11A RPS6KB1 CCDC33 OR10A3 ULBP2 LRRC31 SPIRE2 SPDEF HOXA9 GRIN3B PSMD3 PHTF1 AZU1 PPOX TAF3 FOXR1 IFNG EHMT2 USP36 UGT3A1 RNPEPL1 SLC1A2 TCAP THEM4 CD200R1
HLA-F C1QBP MAGI3 NEMP2 RNF41 EDEM2 PRELID1 TNNI2 CYP1A2 DEXI DCUN1D3 PRORP SPATA2 SPNS2 PSMC4 ZNF263 PTTG1 H1-1 DACT3 SACK1C CDK6 RPAIN SPATS1 OSTM1 MARS2
MSH5 PMEL HOXA3 GPSM3 HPN FOXA1 IL19 SERPINB1 MAPK3 VDAC1 FDX2 LONRF2 EIF2S2 ENTHD1 PMAIP1 R3HDML SMURF1 EPHA10 PPARG ORMDL3 GTF2I SHE ERO1B TIMELESS NOTCH1
GOLGA6A TERT CTF1 PABPC5 NUTM2E DNASE1L3 ATP6V0A1 CPLANE1 RGL1 PHF7 ILDR1 TMPPE LTA MEFV TEX55 TCF3 ACAP1 THUMPD1 KEAP1 SS18 SLC26A1 SAG HSPE1 AURKAIP1 TXNDC11
RNF114 CAMK2A DMRTA1 RNF186 ZNF526 SCYGR8 OAS3 HOXA4 SNX31 ERF HOXA2 ZNF316 KCNC1 PSKH1 GAGE2A STIP1 COX4I1 KLRD1 LGI4 GRK6 GAL3ST2 C4B BRD7 PLOD1 ABHD16A
IRF5 KCTD11 CERKL CNTN5 CDCA4 CASR PXYLP1 NEURL4 PYDC1 ARRB2 UBE2L3 HAX1 KLRC2 PSMB8 GSTCD ACSM3 GNB2 SNRPA ZNF12 SOWAHA GPATCH1 H2BC5 PFKFB4 HLA-DOB TET2
RPL41 MXD3 SLC19A3 IL4R OR11A1 SLC24A4 IRAK1 DTNB XRCC2 IFITM5 LY6G6F KLRF1 SEMA6A VPS33A CALHM6 NAB1 IRF3 INTS11 IL16 TUBD1 TUBG2 HTRA1 UBD BANK1 FAM76B
ESYT1 STARD5 NCAPH2 KRTAP2-1
